Organism: Homo sapiens
Source: Harmonizome dataset Sanger Dependency Map Cancer Cell Line Proteomics
Set type: cell line
Association: gene-cell line associations by differential expression of genes across cell lines
Measurement: protein expression by mass spectrometry

Higher abundance (100):
- ACADSB (acyl-CoA dehydrogenase short/branched chain)
- ACBD5 (acyl-CoA binding domain containing 5)
- AFG3L2 (AFG3 like matrix AAA peptidase subunit 2)
- AGA (aspartylglucosaminidase)
- AIFM1 (apoptosis inducing factor mitochondria associated 1)
- ALDH4A1 (aldehyde dehydrogenase 4 family member A1)
- ALDH6A1 (aldehyde dehydrogenase 6 family member A1)
- ANKHD1 (ankyrin repeat and KH domain containing 1)
- ARL8B (ARF like GTPase 8B)
- B3GAT3 (beta-1,3-glucuronyltransferase 3)
- BCAT2 (branched chain amino acid transaminase 2)
- BCL2L13 (BCL2 like 13)
- BDH1 (3-hydroxybutyrate dehydrogenase 1)
- C1orf226 (chromosome 1 open reading frame 226)
- CBX8 (chromobox 8)
- CLPP (caseinolytic mitochondrial matrix peptidase proteolytic subunit)
- CMAS (cytidine monophosphate N-acetylneuraminic acid synthetase)
- CNPY2 (canopy FGF signaling regulator 2)
- CPT2 (carnitine palmitoyltransferase 2)
- CS (citrate synthase)
- CST3 (cystatin C)
- DCPH1 (damage control phosphatase 1)
- DCXR (dicarbonyl and L-xylulose reductase)
- DHRS7 (dehydrogenase/reductase 7)
- DHTKD1 (dehydrogenase E1 and transketolase domain containing 1)
- DIABLO (diablo IAP-binding mitochondrial protein)
- DNAAF5 (dynein axonemal assembly factor 5)
- DNAJB11 (DnaJ heat shock protein family (Hsp40) member B11)
- DNAJC1 (DnaJ heat shock protein family (Hsp40) member C1)
- DNAJC19 (DnaJ heat shock protein family (Hsp40) member C19)
- DNASE2 (deoxyribonuclease 2, lysosomal)
- DPP7 (dipeptidyl peptidase 7)
- ELAVL1 (ELAV like RNA binding protein 1)
- ERLIN2 (ER lipid raft associated 2)
- FAHD1 (FAH domain containing oxaloacetate decarboxylase 1)
- FDXR (ferredoxin reductase)
- GAA (alpha glucosidase)
- GALNT6 (polypeptide N-acetylgalactosaminyltransferase 6)
- GATA3 (GATA binding protein 3)
- GCDH (glutaryl-CoA dehydrogenase)
- GDAP1 (ganglioside induced differentiation associated protein 1)
- GFER (growth factor, augmenter of liver regeneration)
- GFM2 (GTP dependent ribosome recycling factor mitochondrial GFM2)
- GFRA1 (GDNF family receptor alpha 1)
- GLUD2 (glutamate dehydrogenase 2)
- GOLGA2 (golgin A2)
- GUSB (glucuronidase beta)
- HDHD3 (haloacid dehalogenase like hydrolase domain containing 3)
- HEBP1 (heme binding protein 1)
- HSD17B10 (hydroxysteroid 17-beta dehydrogenase 10)
- HSD17B4 (hydroxysteroid 17-beta dehydrogenase 4)
- IGFBP5 (insulin like growth factor binding protein 5)
- ITPR2 (inositol 1,4,5-trisphosphate receptor type 2)
- LAMP2 (lysosome associated membrane protein 2)
- LAMTOR1 (late endosomal/lysosomal adaptor, MAPK and MTOR activator 1)
- LLGL2 (LLGL scribble cell polarity complex component 2)
- LMAN1 (lectin, mannose binding 1)
- LOC100507393 (putative uncharacterized protein FLJ44672-like)
- LONP1 (lon peptidase 1, mitochondrial)
- MAOB (monoamine oxidase B)
- MCCC2 (methylcrotonyl-CoA carboxylase subunit 2)
- MECR (mitochondrial trans-2-enoyl-CoA reductase)
- MFN1 (mitofusin 1)
- MSRB2 (methionine sulfoxide reductase B2)
- MTCH2 (mitochondrial carrier 2)
- NADK2 (NAD kinase 2, mitochondrial)
- NCOA5 (nuclear receptor coactivator 5)
- NIPSNAP3A (nipsnap homolog 3A)
- NMNAT3 (nicotinamide nucleotide adenylyltransferase 3)
- NUCB2 (nucleobindin 2)
- NUMA1 (nuclear mitotic apparatus protein 1)
- OS9 (OS9 endoplasmic reticulum lectin)
- P4HB (prolyl 4-hydroxylase subunit beta)
- PAM16 (presequence translocase associated motor 16)
- PC (pyruvate carboxylase)
- PCK2 (phosphoenolpyruvate carboxykinase 2, mitochondrial)
- PDK3 (pyruvate dehydrogenase kinase 3)
- PRCP (prolylcarboxypeptidase)
- PRSS8 (serine protease 8)
- PYCR1 (pyrroline-5-carboxylate reductase 1)
- RAB30 (RAB30, member RAS oncogene family)
- REEP6 (receptor accessory protein 6)
- RHOT1 (ras homolog family member T1)
- RMND1 (required for meiotic nuclear division 1 homolog)
- SCAMP4 (secretory carrier membrane protein 4)
- SCARB2 (scavenger receptor class B member 2)
- SLC25A1 (solute carrier family 25 member 1)
- SLC25A10 (solute carrier family 25 member 10)
- SLC39A6 (solute carrier family 39 member 6)
- STIM1 (stromal interaction molecule 1)
- TFAM (transcription factor A, mitochondrial)
- TMED4 (transmembrane p24 trafficking protein 4)
- TMEM205 (transmembrane protein 205)
- TMEM59 (transmembrane protein 59)
- TOR1B (torsin family 1 member B)
- TOR2A (torsin family 2 member A)
- TRPS1 (transcriptional repressor GATA binding 1)
- UGGT1 (UDP-glucose glycoprotein glucosyltransferase 1)
- UQCRFS1 (ubiquinol-cytochrome c reductase, Rieske iron-sulfur polypeptide 1)
- VAMP5 (vesicle associated membrane protein 5)

Lower abundance (99):
ABCF2 ACSL4 ADSL AK6 ARMC6 ATAD3A ATAD3B BIRC6 BRD2 C15orf62 C18orf63 CCDC97 CMSS1 CNN2 CORO1A CXCR4 DCUN1D5 DOCK2 DRG1 EIF2B5 ENO1 EPS8 EXOSC7 FNTB FSTL1
G3BP1 GPN1 GPR82 HPDL IGF2BP3 JADE1 KCMF1 KMT2A LAMA1 LARP1 LDB3 MAEA MAP7D1 MCM2 MCM3 MCM4 MCM5 MCM6 MCM7 MICAL3 MICALL1 MIX23 MKRN2 MSH2 MYO1E
NAMPT NFKBIE NHLRC2 NLE1 NPM1 NSFL1C NSUN2 OSBPL9 PALLD PDRG1 PHAX PHLDB2 PIP5K1C PITPNA PLCG1 PLS3 POLR1C POLR1D PPIL1 PPM1B PPP6R3 PRPSAP2 PSMG2 RAB28P1 RAF1
RBM7 RNASEH2C RPL12 RPP25L RPS15 S100A14 SEC24A SHMT1 SKIC3 SLBP SLC4A1AP SLC4A4 SLK SRGAP2 SZRD1 TEX2 TICRR TMA16 TMF1 TMSB4Y TNS4 TRAFD1 ZC3H15 ZFAND6

Gene list: HCC1500
cell line derived from Breast Carcinoma Tumour (Cell Model Passports, SIDM00879)
Link: https://cellmodelpassports.sanger.ac.uk/passports/SIDM00879
